hsa-miR-3157-3p
Homo sapiens, Harmonizome dataset TargetScan Predicted Nonconserved microRNA Targets

Link: http://www.targetscan.org/cgi-bin/targetscan/vert_70/targetscan.cgi?mirg=hsa-miR-3157-3p
Set type: microRNA
Association: target gene-microRNA associations predicted using nonconserved miRNA seed sequences
Measurement: association by computational motif search

Genes (290):
CTSC, FGL2, UBA5, TMEM154, JKAMP, PTPN22, PEX3, PDGFD, CYP3A5, ITGB1, ZNF143, SAMD9L, SPATA8, SCAF11, OR11A1, PLRG1, STARD7, NPEPL1, VWA8, SLITRK5, FAM228A, RPUSD2, KIAA0040, PTH, RASGRP4,
NHEJ1, LVRN, ZNF529, SCG3, TMEM167B, STOX2, PRLHR, NDUFAF7, RNASEH1, ERAP1, KCNJ15, POFUT1, MAPK1IP1L, IL33, SLC45A2, SYTL2, HHLA1, WDR55, FUNDC1, SHMT2, TMEM217, EIF5A2, VAX1, MS4A14, RUSF1,
UBOX5, TNN, ZDHHC20, GPM6B, DGAT2L6, PTHLH, COMMD7, FCRL4, TMTC4, CYP11B2, TIMELESS, PIGV, LRRC57, NUGGC, RAD23A, ILRUN, SHMT1, ADRB3, CMPK1, LINC02897, ZNF764, SIN3A, GPR137B, TMEM106C, NOTCH2,
ZNF483, DENND11, ANKZF1, B3GALNT1, MUC13, ZCCHC10, EMP2, NEK2, RELT, ANTXR1, LOC100130451, ATRX, KCNH8, KCNRG, ADAMTS18, DIPK2B, APBB2, TFE3, FMN2, HYDIN, CREBZF, GPALPP1, TRIM15, MED31, PLCXD3,
LINC03122, PPP3R2, CACUL1, MITF, RHOXF2B, BRMS1L, RHOXF2, PLPP2, TGOLN2, DNAJC8, PIGX, HNRNPUL2, IMPG2, TBCEL, USP44, ATXN3, IP6K2, GBP5, SEC63, CCR9, PLXNC1, FAM161A, USP33, STK24, IL7,
FPR3, GOLPH3L, APC, H2AJ, CCNDBP1, ZBBX, ADD2, SLC6A20, NSMAF, SAP30L, ZNF33A, PDE4DIP, VPS13B, COX16, TPD52, NOC3L, NANP, NAA16, CXCL3, RLIM, GLTP, TIPARP, INTS6, TMEM132E-DT, EFR3B,
ZNF619, ADCYAP1, LGALS8, TIMP3, SYNJ2BP-COX16, RALGPS2, TXLNA, PRTG, DNAJB1, ELMOD3, IL17RA, GHSR, UBE4A, TEX15, UXS1, NUDT10, CDC14A, DDO, EEF2K, PRORP, SUDS3, BPNT1, PEX2, PRKACB, NECAB1,
TFCP2, CSTF1, NEUROD4, BTN3A1, KIF5C, APOBEC2, PM20D1, EIF2B3, P3H2, SQSTM1, DNAI4, TNFAIP8, LPGAT1, GNAS, TANC1, COL5A3, MFSD1, MARCHF5, WDFY1, RPRD1B, RCHY1, IQCH, XKR6, CCR5, PLB1,
SAA4, ELOA, CAPRIN1, HNRNPA2B1, SAA2-SAA4, ZFP28, P2RY1, SWT1, CCDC15, ANAPC16, SLCO4C1, TMEM132C, DNAJC14, C3orf70, PITRM1, CHIC1, C2orf42, PTPN21, MAP3K20, FAM91A1, TM4SF18, DNAAF4, CLHC1, BMP2K, TPR,
CA5B, SLC7A6OS, CAMSAP1, SEMA3D, PTBP2, ITPRID1, LTN1, LHFPL2, ABCA9, PRMT2, MARS2, RIC1, RNF144B, HCFC1, ZFAND6, SLFN5, CREB1, FUCA2, ORMDL3, GIGYF1, ANKRD12, FCHO2, ERP44, MRPL18, ZNF175,
MBP, ERMAP, PLEKHG1, CASP7, PCDHAC1, DONSON, FAM241A, KIR2DL1, INPPL1, SEL1L3, SRSF7, SEM1, COPZ1, NMD3, CEP128, DUSP22, DNA2, PIK3R5, HSPA13, BCAP31, PRDM8, KLHL31, IL12A, RC3H1, GREB1,
ARHGEF3, DAAM2, TUBD1, HOMEZ, PLCB4, RBSN, SH3BGRL, SCAMP1, CCNE1, ECE2, DERL1, TRMT10A, TXNDC16, DYRK1A, P2RY8
